N-Glycan biosynthesis
Homo sapiens, EHMN, ConsensusPathDB

Genes (42):
- ALG1 (ALG1 chitobiosyldiphosphodolichol beta-mannosyltransferase)
- ALG12 (ALG12 alpha-1,6-mannosyltransferase)
- ALG14 (ALG14 UDP-N-acetylglucosaminyltransferase subunit)
- ALG3 (ALG3 alpha-1,3- mannosyltransferase)
- ALG5 (ALG5 dolichyl-phosphate beta-glucosyltransferase)
- ARCN1 (archain 1 coat protein complex I subunit delta)
- B4GALT1 (beta-1,4-galactosyltransferase 1)
- B4GALT2 (beta-1,4-galactosyltransferase 2)
- B4GALT3 (beta-1,4-galactosyltransferase 3)
- B4GALT5 (beta-1,4-galactosyltransferase 5)
- COPA (coat protein complex I subunit alpha)
- COPB1 (coat protein complex I subunit beta 1)
- COPB2 (coat protein complex I subunit beta 2)
- COPE (coat protein complex I subunit epsilon)
- COPG1 (coat protein complex I subunit gamma 1)
- COPG2 (coat protein complex I subunit gamma 2)
- DAD1 (defender against cell death 1)
- DDOST (dolichyl-diphosphooligosaccharide--protein glycosyltransferase non-catalytic subunit)
- DOLPP1 (dolichyldiphosphatase 1)
- DPAGT1 (dolichyl-phosphate N-acetylglucosaminephosphotransferase 1)
- DPM1 (dolichyl-phosphate mannosyltransferase subunit 1, catalytic)
- FUT8 (fucosyltransferase 8)
- GANAB (glucosidase II alpha subunit)
- MAN1A1 (mannosidase alpha class 1A member 1)
- MAN1A2 (mannosidase alpha class 1A member 2)
- MAN1B1 (mannosidase alpha class 1B member 1)
- MAN1C1 (mannosidase alpha class 1C member 1)
- MAN2A1 (mannosidase alpha class 2A member 1)
- MAN2A2 (mannosidase alpha class 2A member 2)
- MGAT1 (alpha-1,3-mannosyl-glycoprotein 2-beta-N-acetylglucosaminyltransferase)
- MGAT2 (alpha-1,6-mannosyl-glycoprotein 2-beta-N-acetylglucosaminyltransferase)
- MGAT3 (beta-1,4-mannosyl-glycoprotein 4-beta-N-acetylglucosaminyltransferase)
- MGAT4A (alpha-1,3-mannosyl-glycoprotein 4-beta-N-acetylglucosaminyltransferase A)
- MGAT4B (alpha-1,3-mannosyl-glycoprotein 4-beta-N-acetylglucosaminyltransferase B)
- MGAT4C (MGAT4 family member C)
- MGAT5 (alpha-1,6-mannosylglycoprotein 6-beta-N-acetylglucosaminyltransferase)
- MOGS (mannosyl-oligosaccharide glucosidase)
- RPN1 (ribophorin I)
- RPN2 (ribophorin II)
- ST6GAL1 (ST6 beta-galactoside alpha-2,6-sialyltransferase 1)
- STT3A (STT3 oligosaccharyltransferase complex catalytic subunit A)
- STT3B (STT3 oligosaccharyltransferase complex catalytic subunit B)
